Organism: Drosophila melanogaster
Source: Gene Ontology annotations
Aspect: cellular component
Evidence codes: IBA biological aspect of ancestor; IDA direct assay; IEA electronic annotation; IGI genetic interaction; IMP mutant phenotype; NAS non-traceable author statement; TAS traceable author statement

Genes annotated directly (159):
- akirin: located in, IDA PMID:22396663
- e(y)3: located in, IDA; IDA PMID:15616585
- His3:CG33803 (histone H3): located in, IDA PMID:16412438; IEA
- B52: located in, IDA PMID:20862310
- His2A:CG33844: located in, IDA PMID:10801889
- His3:CG33839: located in, IDA PMID:16412438; IEA
- Sin3A: located in, IDA PMID:18535655; IDA PMID:20566628
- ttk: located in, IDA PMID:11743021; IDA PMID:20733004
- bur: located in, IDA PMID:19995917
- Gcn5: located in, IDA PMID:12697829
- His3:CG33854: located in, IDA PMID:16412438; IEA
- MBD-like: located in, IDA PMID:11606202
- Nipped-A: located in, IDA PMID:16508010
- vig: located in, IDA PMID:19584931
- His2A:CG33826: located in, IDA PMID:10801889
- ash1: located in, IDA PMID:11094082
- ash2: located in, IDA (part of saliva-secreting gland) PMID:15280236; IDA (existence overlaps instar larval development) PMID:23197473
- Polr2D: located in, IDA PMID:12482983
- His3:CG33821: located in, IDA PMID:16412438; IEA
- ph-p: located in, IDA PMID:1353445
- corto: located in, IDA PMID:12771214
- esc: located in, IDA PMID:23139817
- HDAC1: located in, IDA PMID:18535655
- upSET: located in, IDA PMID:23177352
- Nup98-96: located in, IDA PMID:25310983
- His3:CG33860: located in, IDA PMID:16412438; IEA
- His2A:CG31618: located in, IDA PMID:10801889
- His2A:CG33847: located in, IDA PMID:10801889
- Su(var)205: located in, IDA PMID:17318176; IDA PMID:17909832
- Df31: colocalizes with, IDA PMID:23341925
- lin-52: located in, IDA PMID:22178095
- tou: colocalizes with, IDA PMID:22426536
- His3:CG33848: located in, IDA PMID:16412438; IEA
- Set8: is active in, IBA | located in, IDA PMID:15681608
- asf1: located in, IDA PMID:17925233
- His3:CG33845: located in, IDA PMID:16412438; IEA
- Deaf1: located in, IDA PMID:12112874
- D1 (D1 chromosomal protein): located in, IDA PMID:6769651
- His2A:CG33823 (histone H2A): located in, IDA PMID:10801889
- His3:CG33809: located in, IDA PMID:16412438; IEA
- Tctp: located in, IDA PMID:24352200
- Mocs2B: located in, IDA PMID:19936620
- Fcp1: located in, IDA PMID:19632310
- His2A:CG33814: located in, IDA PMID:10801889
- Sbf: located in, IDA PMID:11701926
- east: located in, IDA PMID:17476334
- Hel25E: colocalizes with, IDA PMID:9215899
- bab2: located in, IDA PMID:12954775
- pds5: located in, IDA PMID:17909832
- MEP-1: located in, IDA PMID:20733004
- His3:CG33866 (histone H3): located in, IDA PMID:16412438; IEA
- Xpd: located in, IDA PMID:22865882
- Skel: located in, IDA PMID:15356261
- Iswi: colocalizes with, IDA PMID:22426536 | located in, IDA PMID:18454204; IDA PMID:18535655
- mod(mdg4) (modifier of mdg4): located in, IDA PMID:10790390; IDA PMID:18369369
- Yeti: located in, IDA PMID:24652835
- Lpt: located in, IDA PMID:21875999
- brm (brahma): located in, IDA PMID:10601025
- br (broad): located in, IDA PMID:11755053
- uri: located in, IDA PMID:18412953
- EcR: located in, NAS PMID:10920384; IDA (existence overlaps instar larval development) PMID:23197473
- His3:CG33830: located in, IDA PMID:16412438; IEA
- His2A:CG33841: located in, IDA PMID:10801889
- His2A:CG33832: located in, IDA PMID:10801889
- Topors: located in, IDA PMID:16209949
- scf: located in, IDA PMID:17035293
- Rpt1: located in, IDA PMID:17429695
- Rm62: located in, IDA PMID:20196121
- His3:CG33815: located in, IDA PMID:16412438; IEA
- Su(var)2-HP2: located in, TAS PMID:12815720
- Trf: located in, IDA PMID:9335336
- His2A:CG33865 (histone H2A): located in, IDA PMID:10801889
- His2A:CG33838: located in, IDA PMID:10801889
- His3:CG33806: located in, IDA PMID:16412438; IEA
- His3:CG33836: located in, IDA PMID:16412438; IEA
- His3:CG33863: located in, IDA PMID:16412438; IEA
- SuUR: located in, IDA PMID:12456726; IDA PMID:12644953; TAS PMID:14616073; IDA PMID:18064831; 1 more
- l(3)mbt: located in, IMP PMID:22570633
- egg: located in, IDA PMID:17362353; IDA PMID:17500594
- His3:CG33812: located in, IDA PMID:16412438; IEA
- osa: located in, IDA PMID:10601025
- His3.3A: located in, IDA PMID:19781938; IDA PMID:9362542; IEA
- His3:CG33818: located in, IDA PMID:16412438; IEA
- Ada3: located in, IDA PMID:12697829
- mam: located in, IDA PMID:16508010
- abo: located in, IDA PMID:11593026
- Nipped-B: located in, IDA PMID:17909832
- Pp1-87B: located in, IDA PMID:12524522
- His3:CG33857 (histone H3): located in, IDA PMID:16412438; IEA
- sktl: located in, IGI with ash2 (part of saliva-secreting gland) PMID:15280236
- Trf2: located in, IDA PMID:17015475
- CG31917: located in, IDA PMID:22865882
- His2A:CG33817: located in, IDA PMID:10801889
- Usp7: located in, IDA PMID:19995917
- su(sable) (suppressor of sable): located in, IDA PMID:15082769
- His2A:CG33835: located in, IDA PMID:10801889
- Atxn7: located in, IDA PMID:24493646
- His2A:CG33850: located in, IDA PMID:10801889
- jumu: located in, IDA PMID:10940625
- Pof: located in, IDA PMID:17318176
- Cp190: located in, IDA PMID:15574329; IDA PMID:19178707; IDA PMID:25342723; IDA PMID:8586650
- trr: located in, IDA PMID:14603321; IDA PMID:21875999; IEA
- Polr2C: located in, IDA PMID:19921261
- CycG: located in, IDA PMID:18286205
- Polr2A (RNA polymerase II subunit A): located in, IDA PMID:19936620
- Pits: colocalizes with, IDA PMID:23341925
- Cdk12: located in, IDA PMID:20952539
- Su(H): located in, IDA PMID:17925233; IDA PMID:22041576
- E(Pc): located in, IDA PMID:9735366
- Ada2b: located in, IDA PMID:12482983; IDA PMID:12697829; IDA PMID:19936620
- pzg: located in, IDA PMID:25310983
- nej: located in, IDA PMID:11094082; IDA PMID:11701926
- Ino80: located in, IDA PMID:20545766
- Smr: located in, NAS PMID:10920384; IDA PMID:22041576
- His3:CG33833: located in, IDA PMID:16412438; IEA
- CtBP: colocalizes with, IDA PMID:22426536
- His3:CG31613: located in, IDA PMID:16412438; IEA
- His3:CG33851: located in, IDA PMID:16412438; IEA
- His2Av: located in, IDA PMID:10801889; IDA PMID:19685068
- His3.3B: located in, IDA PMID:19781938; IDA PMID:9362542; IEA
- CG8677: located in, IDA PMID:18454204
- His3:CG33824: located in, IDA PMID:16412438; IEA
- Mi-2: located in, IDA PMID:11743021; IDA PMID:20733004
- His2A:CG33829 (histone H2A): located in, IDA PMID:10801889
- His2A:CG33820: located in, IDA PMID:10801889
- Caf1-55: located in, IDA PMID:9419341
- Chro: located in, IDA PMID:16723739
- His2A:CG33862: located in, IDA PMID:10801889
- Trl: located in, IDA PMID:8107823; IDA PMID:9241251
- His3:CG33842 (histone H3): located in, IDA PMID:16412438; IEA
- His3:CG33827: located in, IDA PMID:16412438; IEA
- SMC1 (Structural maintenance of chromosomes 1): located in, IDA PMID:17909832
- ebi: located in, IDA PMID:22041576
- Set1: located in, IDA PMID:21875999
- His2A:CG33808 (histone H2A): located in, IDA PMID:10801889
- Pc: located in, IDA PMID:1353445
- trx: located in, IDA PMID:11701926; IDA PMID:12524522; IDA PMID:21875999; IDA PMID:23197473; 1 more
- Phf7: located in, IDA PMID:22595675
- vig2: located in, IDA PMID:19584931
- Lint-1: located in, IMP PMID:22570633
- pita: located in, IDA PMID:25342723
- Hsf: located in, IDA PMID:10766736
- JIL-1: located in, IDA PMID:16723739
- Chi: located in, IDA PMID:9334334
- usp: located in, NAS PMID:10920384
- Scm: located in, IDA PMID:23139817
- CycT: located in, IDA PMID:10766736
- stwl: colocalizes with, IDA PMID:23341925
- Dsp1: located in, IDA PMID:20196121
- ZIPIC: located in, IDA PMID:25342723
- peb: located in, IDA PMID:24418439
- pho: located in, IDA PMID:23139817
- Cdk9: located in, IDA PMID:10766736
- MBD-R2: located in, IDA PMID:25310983
- lolal: located in, IDA PMID:12556479
- kto: located in, IDA PMID:24820420
- ph-d: located in, IDA PMID:1353445
- Dref: located in, IDA PMID:22021382
- D12: located in, IDA PMID:19936620

Complexes and other annotated entities (1):
- RSF complex: located in, IDA PMID:18454204

Further genes annotated to more specific terms (57):
abd-A Abd-B ADD1 Adf1 Asciz BEAF-32 Chd1 cnc dany Dp1 dre4 Elba2 G9a Gug HP1c Hrb87F Hrb98DE Hsp83 Keap1 lawc Marcal1 MED26 Mhc Mlf mof
moi Ndf Nlp nsl1 Nup50 Orc2 Pep Rcd5 REG RpL11 Sec13 Spps spt4 Spt5 Spt6 sqd Sry-beta Sry-delta Ssrp Su(Tpl) Su(var)3-9 TH1 tHMG1 tHMG2 Tip60
Ubi-p5E Ubx Utx vtd woc XNP z

GO term: polytene chromosome
A type of chromosome in a polyploid cell, formed when multiple copies of homologous chromosomes are aligned side by side to give a giant chromosome in which distinct chromosome bands are readily visible.
Identifier: GO:0005700
Parent terms: is a chromosome
Child terms with annotated genes: polytene chromosome chromocenter (11); polytene chromosome puff (41); polytene chromosome band (30); polytene chromosome interband (42)
